microRNA set: positive regulation of mitotic sister chromatid separation (GO:1901970)
Species: Mus musculus
Database: miEAA, GO Annotations indirect mature

microRNAs (20):
- mmu-miR-138-5p
- mmu-miR-5135
- mmu-miR-546
- mmu-miR-298-5p
- mmu-miR-204-5p
- mmu-miR-709
- mmu-miR-290a-5p
- mmu-miR-3106-5p
- mmu-miR-363-5p
- mmu-miR-1199-5p
- mmu-miR-24-3p
- mmu-miR-3082-5p
- mmu-miR-1195
- mmu-miR-292a-5p
- mmu-miR-3089-5p
- mmu-miR-1896
- mmu-miR-5119
- mmu-miR-706
- mmu-miR-5101
- mmu-miR-301b-3p
